# Advanced sleep phase syndrome familial

Organism: Homo sapiens
Source: Enrichr library Rare Diseases AutoRIF Gene Lists
Set type: genes associated with a disease
Resource: https://amp.pharm.mssm.edu/geneshot/

Genes (84):
- ABCA13 (ATP binding cassette subfamily A member 13)
- ADM (adrenomedullin)
- AFP (alpha fetoprotein)
- AIRE (autoimmune regulator)
- ARC (activity regulated cytoskeleton associated protein)
- ARNT (aryl hydrocarbon receptor nuclear translocator)
- ASL (argininosuccinate lyase)
- ATM (ATM serine/threonine kinase)
- AVP (arginine vasopressin)
- BAD (BCL2 associated agonist of cell death)
- BDNF (brain derived neurotrophic factor)
- BHLHE40 (basic helix-loop-helix family member e40)
- BMAL1 (basic helix-loop-helix ARNT like 1)
- BPI (bactericidal permeability increasing protein)
- BTG2 (BTG anti-proliferation factor 2)
- CACNA1A (calcium voltage-gated channel subunit alpha1 A)
- CAD (carbamoyl-phosphate synthetase 2, aspartate transcarbamylase, and dihydroorotase)
- CD4 (CD4 molecule)
- CHAT (choline O-acetyltransferase)
- CHRNA4 (cholinergic receptor nicotinic alpha 4 subunit)
- CRH (corticotropin releasing hormone)
- CRY1 (cryptochrome circadian regulator 1)
- CRY2 (cryptochrome circadian regulator 2)
- CSNK1D (casein kinase 1 delta)
- CYP7A1 (cytochrome P450 family 7 subfamily A member 1)
- DBP (D-box binding PAR bZIP transcription factor)
- DR1 (down-regulator of transcription 1)
- DSP (desmoplakin)
- EP300 (EP300 lysine acetyltransferase)
- ERG (ETS transcription factor ERG)
- ESD (esterase D)
- FBXL3 (F-box and leucine rich repeat protein 3)
- FH (fumarate hydratase)
- FOS (Fos proto-oncogene, AP-1 transcription factor subunit)
- FOXO3 (forkhead box O3)
- GRP (gastrin releasing peptide)
- GSS (glutathione synthetase)
- HBA1 (hemoglobin subunit alpha 1)
- HCRT (hypocretin neuropeptide precursor)
- HDAC3 (histone deacetylase 3)
- HLA-DQB1 (major histocompatibility complex, class II, DQ beta 1)
- HLF (HLF transcription factor, PAR bZIP family member)
- HPD (4-hydroxyphenylpyruvate dioxygenase)
- KDM5B (lysine demethylase 5B)
- KISS1 (KiSS-1 metastasis suppressor)
- KIT (KIT proto-oncogene, receptor tyrosine kinase)
- MAPK14 (mitogen-activated protein kinase 14)
- MARCO (macrophage receptor with collagenous structure)
- MECP2 (methyl-CpG binding protein 2)
- MMD (monocyte to macrophage differentiation associated)
- MOK (MOK protein kinase)
- MSC (musculin)
- MYC (MYC proto-oncogene, bHLH transcription factor)
- NAV1 (neuron navigator 1)
- NFIL3 (nuclear factor, interleukin 3 regulated)
- NPAS2 (neuronal PAS domain protein 2)
- NPS (neuropeptide S)
- NR1D1 (nuclear receptor subfamily 1 group D member 1)
- OTC (ornithine transcarbamylase)
- PER1 (period circadian regulator 1)
- PER2 (period circadian regulator 2)
- PER3 (period circadian regulator 3)
- PGC (progastricsin)
- POLL (DNA polymerase lambda)
- PRKN (parkin RBR E3 ubiquitin protein ligase)
- PRNP (prion protein (Kanno blood group))
- RAI1 (retinoic acid induced 1)
- RARS1 (arginyl-tRNA synthetase 1)
- RLN3 (relaxin 3)
- RORC (RAR related orphan receptor C)
- RXFP3 (relaxin family peptide receptor 3)
- SCN8A (sodium voltage-gated channel alpha subunit 8)
- SHANK2 (SH3 and multiple ankyrin repeat domains 2)
- SHANK3 (SH3 and multiple ankyrin repeat domains 3)
- SIRT1 (sirtuin 1)
- SNCA (synuclein alpha)
- SRM (spermidine synthase)
- TEF (TEF transcription factor, PAR bZIP family member)
- TG (thyroglobulin)
- TIMELESS (timeless circadian regulator)
- TST (thiosulfate sulfurtransferase)
- TTL (tubulin tyrosine ligase)
- UBC (ubiquitin C)
- VIP (vasoactive intestinal peptide)
